# collagen trimer

Organism: Sus scrofa
Source: Gene Ontology annotations
Aspect: cellular component
Evidence codes: IEA electronic annotation

A protein complex consisting of three collagen chains assembled into a left-handed triple helix. These trimers typically assemble into higher order structures.

Genes annotated directly: part of, IEA (9):
- COL11A1 (collagen type XI alpha 1 chain)
- COL4A1 (collagen type IV alpha 1 chain)
- COL4A2 (collagen type IV alpha 2 chain)
- COL4A3 (collagen type IV alpha 3 chain)
- COL4A4 (collagen type IV alpha 4 chain)
- COL4A5 (collagen type IV alpha 5 chain)
- COL4A6 (collagen type IV alpha 6 chain)
- COL5A1 (collagen type V alpha 1 chain)
- LOX (lysyl oxidase)

Further genes annotated to more specific terms (15):
COL10A1, COL19A1, COL1A1, COL1A2, COL27A1, COL5A3, COL6A1, COL6A3, COL6A5, COL6A6, COL9A1, COL9A2, COL9A3, EMID1, LUM

Identifier: GO:0005581
Parent terms: is a protein-containing complex
Child terms with annotated genes: fibrillar collagen trimer (8); FACIT collagen trimer (3); transmembrane collagen trimer (1); network-forming collagen trimer (7); von-Willerbrand-factor-A-domain-rich collagen trimer (4); collagen type XIX trimer (1)
